Transcription factor: JRK (Jrk helix-turn-helix protein)
Species: Homo sapiens
Database: ChEA3 tissue library, cervix
Content: genes co-expressed with the factor in samples of this tissue

Co-expressed genes (299):
RRP7BP WASH6P CLUHP3 MST1 CUL9 ADCY6 CECR7 LIMD1 TBC1D29P PDP2 MZF1 GOLGA2P7 METTL17 RBM5 MAN2A2 INTS3 RNF207 FAM219B TBC1D3B PHKG2 AP000347.2 DGAT1 TMEM63A PICK1 ZFP41
MOV10 BX004987.1 RNF123 OGFOD2 RP11-98J23.2 SGSM2 HOXB6 MSTO1 NEURL4 TOP3B MTMR9LP TEN1-CDK3 DUXAP9 LRRC37A2 STAG3L5P AGAP6 AC024560.3 NBPF15 SLC25A29 SGSH OBSCN RBM12B TRMU CCDC57 RTL10
DDX39B AC156455.2 RP11-619A10.1 RAB17 NBPF11 TMEM44 PHKA2 KCNC4 SLC22A25 XYLB ACBD4 PILRB L3MBTL1 DGCR8 CSAD MRI1 CHRND GOLGA2P10 WASH2P ABCB8 GTF2IP20 FBF1 NSUN5P1 DDX11 CDK10
MAN2C1 ACAA1 VAMP1 COG8 ZFYVE27 WASH5P ZBTB32 MCM3AP BBS1 ABCA7 FAM86DP SLC7A6 NISCH MTCL1 KCTD13 TEPSIN CPSF1 ATRIP RP11-43F13.1 RECQL5 KMT2A CAD NR2C2 AGO2 FANCA
GGA1 RBM19 AC024937.6 MC1R STAG3L3 AFG3L1P MRPS25 BICD1 SLC37A4 PFN1P2 TIMM23B DPH7 PLCXD1 GAPDHS CTNS MSH5 SMG1P7 AHSA2P CFAP44 CSPG4 EFHC1 TYSND1 GOLGA2P5 RNF215 GARNL3
PAPLN CAMK2G RPL18P10 AC093838.4 SRGAP2 CCT6A3P SLC26A6 ZSWIM8 BMS1P1 SLC43A1 HSD17B1 SLC2A11 NAT9 SUGP2 SLC29A2 MAPK8IP3 PRDM15 AGAP4 SLC27A1 MLLT6 CTD-2311M21.2 BMS1P22 STRA6 AL589743.1 ZNF446
TBC1D8 ZNF692 RP11-22B23.1 ANKFY1 NUP210 HEMK1 LZTR1 RP11-1023L17.1 RP11-496H1.1 C1RL ESRP2 CELF1 TRIM65 GPAA1 PIEZO1 SKIC2 NADSYN1 L3HYPDH DDX12P MSH5-SAPCD1 RP11-384K6.6 ARHGEF17 TRIM52 PRSS53 DRG2
LRRC37A17P NBPF8 GABRE FBXW8 EML3 RPL32P3 ENOSF1 PDE10A D2HGDH ANKRD23 FCSK TNS2 SORBS2 ZNF324 ARMC5 ERCC3 WDR81 LINC00680 WASH3P RP11-12A20.4 FAM120C LRIG2 TUBGCP6 POLG ACAD9
RP11-726G1.1 PHLPP2 TPCN1 FNBP4 STAG3L2 POLL RBM15 GOLGA6L9 PIF1 ESPL1 ACSF3 C20orf204 ACOT11 MST1L DIDO1 SDHAP1 MYO19 ACADVL RAB26 WDR59 MELTF PLA2G6 ZBTB45 GRHPR SREBF1
RBP5 FAR2P2 ARL17A RP11-644F5.12 EMG1 EEF2K GUSBP4 KCNK5 B4GALNT2 CORO6 ARGFXP2 GOLGA8B NPHP4 HCN3 ZNF767P PSMG4 CEP72 DELE1 GCN1 HECTD4 LETMD1 CRAMP1 MPP3 KCNIP2 PRTG
IRGQ ATG16L2 GSE1 THBS3 TTLL3 GUSBP2 PAN2 IVD OR4F21 CARNS1 KLHDC4 ZNF500 C1QTNF6 MMP24 DIPK1B KIFC2 RECQL4 SH3GLB2 PRAP1 DHRS11 DHH RPL23AP55 CDK5RAP3 NAGLU ACBD6
POLR1HASP BCRP2 FAM86B1 NRBP2 FHIP1B RBM33 YPEL4 RP11-504P24.3 ZFC3H1 LBHD1 LRP5L CICP14 CYBC1 MAPK15 IGFL4 TPCN2 MAT2A HYAL1 PIGL WDR27 MICA MLYCD APOL4 GSTT1
